Organism: Homo sapiens
Source: Human Phenotype Ontology gene annotations

Genes with this phenotype in their diseases (7):
- HGD (homogentisate 1,2-dioxygenase): alkaptonuria (OMIM:203500)
- LMNA (lamin A/C): Atypical Werner syndrome (ORPHA:79474, frequent)
- MATN3 (matrilin 3): Multiple epiphyseal dysplasia type 5 (ORPHA:93311, occasional)
- MIR140 (microRNA 140): spondyloepiphyseal dysplasia, nishimura type (OMIM:618618, 2/2)
- SMAD2 (SMAD family member 2): Loeys-Dietz syndrome 6 (OMIM:619656, 3/4)
- SMAD3 (SMAD family member 3): Aneurysm-osteoarthritis syndrome (ORPHA:284984, occasional); aneurysm-osteoarthritis syndrome (OMIM:613795, 94/128)
- TBX1 (T-box transcription factor 1): DiGeorge syndrome (OMIM:188400, 6/78)

Phenotype: Intervertebral disk degeneration
The presence of degenerative changes of intervertebral disk.
Identifier: HP:0008419
Synonyms: Degeneration of intervertebral discs; Degeneration of intervertebral disks; Degenerative disc disease; Degenerative disk disease; Degenerative intervertebral disc; Degenerative intervertebral disk
Parent terms: is a Abnormal intervertebral disk morphology
